Gene list: glial cell differentiation (GO:0010001)
Species: Drosophila melanogaster
Database: FlyEnrichr library GO Biological Process 2018
Set type: genes annotated to a Gene Ontology biological process

Genes (25):
cas, Dr, dup, fog, fzr, gcm, gcm2, hkb, htl, loco, N, not, Pex1, pros, pyr, rau, repo, salm, Sdc, spin, stumps, sty, svp, ths, vnd
